Pathway: TGF-beta receptor signaling
Species: Mus musculus
Database: NCI-Nature Pathway Interaction Database, Enrichment Map gene sets
Note: members projected from human orthologs

Genes (50):
- Ppp2cb (protein phosphatase 2 (formerly 2A), catalytic subunit, beta isoform)
- Nedd4l (neural precursor cell expressed, developmentally down-regulated gene 4-like)
- Smurf1 (SMAD specific E3 ubiquitin protein ligase 1)
- Xiap (X-linked inhibitor of apoptosis)
- Camk2a (calcium/calmodulin-dependent protein kinase II alpha)
- Tgfb1 (transforming growth factor, beta 1)
- Pml (promyelocytic leukemia)
- Grb2 (growth factor receptor bound protein 2)
- Tab1 (TGF-beta activated kinase 1/MAP3K7 binding protein 1)
- Smad2 (SMAD family member 2)
- Wwp1 (WW domain containing E3 ubiquitin protein ligase 1)
- Tab2 (TGF-beta activated kinase 1/MAP3K7 binding protein 2)
- Fkbp1a (FK506 binding protein 1a)
- Bambi (BMP and activin membrane-bound inhibitor)
- Daxx (Fas death domain-associated protein)
- Axin1 (axin 1)
- Dact2 (dishevelled-binding antagonist of beta-catenin 2)
- Tgfb3 (transforming growth factor, beta 3)
- Tgfbr1 (transforming growth factor, beta receptor I)
- Tgfbr2 (transforming growth factor, beta receptor II)
- Smad3 (SMAD family member 3)
- Ppp2r2a (protein phosphatase 2, regulatory subunit B, alpha)
- Yap1 (yes-associated protein 1)
- Ppp2ca (protein phosphatase 2 (formerly 2A), catalytic subunit, alpha isoform)
- Arrb2 (arrestin, beta 2)
- Ctnnb1 (catenin beta 1)
- Dynlrb1 (dynein light chain roadblock-type 1)
- Itch (itchy, E3 ubiquitin protein ligase)
- Dab2 (disabled 2, mitogen-responsive phosphoprotein)
- Pdpk1 (3-phosphoinositide dependent protein kinase 1)
- Ppp1r15a (protein phosphatase 1, regulatory subunit 15A)
- Smad4 (SMAD family member 4)
- Pard6a (par-6 family cell polarity regulator alpha)
- Strap (serine/threonine kinase receptor associated protein)
- Map3k7 (mitogen-activated protein kinase kinase kinase 7)
- Sptbn1 (spectrin beta, non-erythrocytic 1)
- Tgfbr3 (transforming growth factor, beta receptor III)
- Sos1 (SOS Ras/Rac guanine nucleotide exchange factor 1)
- Zfyve9 (zinc finger, FYVE domain containing 9)
- Tgfbrap1 (transforming growth factor, beta receptor associated protein 1)
- Rnf111 (ring finger protein 111)
- Ccn2 (cellular communication network factor 2)
- Smad7 (SMAD family member 7)
- Ywhae (tyrosine 3-monooxygenase/tryptophan 5-monooxygenase activation protein, epsilon polypeptide)
- Smurf2 (SMAD specific E3 ubiquitin protein ligase 2)
- Ppp1ca (protein phosphatase 1 catalytic subunit alpha)
- Eif2a (eukaryotic translation initiation factor 2A)
- Cav1 (caveolin 1, caveolae protein)
- Zfyve16 (zinc finger, FYVE domain containing 16)
- Shc1 (src homology 2 domain-containing transforming protein C1)
